# GOBP_POSITIVE_REGULATION_OF_MITOCHONDRIAL_MEMBRANE_PERMEABILITY

Organism: Mus musculus
Source: MSigDB 2026.2.Mm, GO biological process

positive regulation of mitochondrial membrane permeability

Members (39):
Acaa2 Atf2 Atp5if1 Bak1 Bax Bcl2l1 Bcl2l11 Bid Bloc1s2 Bnip3 Bnip3l Bok Ckmt1 Eya2 Fxn Fzd9 Gclc Gsk3a Gsk3b Hip1r Hspa1a Ier3 Lrrk2 Mpv17l Mul1
Ppif Rhot1 Rhot2 Siva1 Slc25a5 Slc35f6 Slc9a1 Spg7 Stpg1 Tmem102 Tmem14a Trp53 Vdac2 Zfp13

Exact source: GO:0035794
